Organism: Homo sapiens
Source: Harmonizome dataset CTD Gene-Chemical Interactions
Set type: chemical
Association: gene-chemical associations by manual literature curation
Measurement: association by literature curation

Genes (9):
- TGFB1 (transforming growth factor beta 1)
- CYP19A1 (cytochrome P450 family 19 subfamily A member 1)
- NR1I2 (nuclear receptor subfamily 1 group I member 2)
- HSD11B1 (hydroxysteroid 11-beta dehydrogenase 1)
- AR (androgen receptor)
- ESR1 (estrogen receptor 1)
- CYP51A1 (cytochrome P450 family 51 subfamily A member 1)
- CRABP1 (cellular retinoic acid binding protein 1)
- EPHA2 (EPH receptor A2)

Gene list: triadimefon
A racemate comprising equal amounts of (R)- and (S)-triadimefon. A fungicide used to control powdery mildew, rusts and other infections in many crops. (Chemical Entities of Biological Interest Ontology, CHEBI_9665)
Link: http://ctdbase.org/detail.go?type=chem&acc=C032910
